periventricular stratum of r10Lim
Mus musculus, Enrichr library Allen Brain Atlas

Set type: genes expressed above or below the brain average in a brain structure
Resource: http://www.brain-map.org/

Up-regulated or higher (301):
A2m, A4galt, Abcc2, Abcc8, Acads, Acly, Adam19, Adamtsl2, Adgrf1, Agbl1, Agtr2, Aif1, Aifm2, Akna, Alox12, Alx1, Amn1, Ankrd35, Ankrd55, Ano10, Anxa2, Arl6, Atg5, Atp1b4, Atp9b,
Baz2b, Bcam, Bean1, Bmper, Bmpr1b, Bmx, Bphl, Brdt, Btbd1, C16ORF13, C17ORF62, C19ORF44, C1ORF53, C2cd2, C5ar1, C9ORF117, C9ORF89, Calcb, Ccdc13, Ccr6, Cd109, Cda, Cdc14a, Cdkn2b, Cenpp,
Cep120, Cep290, Chodl, Clasp1, Clcn5, Clybl, Cnga4, Cnmd, Cnr2, Cop1, Cops3, Cpt1a, Cradd, Crat, Crk, Csnk1d, Cspp1, Cst11, Cul4b, Cxcl3, Cyb5r1, Dbh, Ddx49, Dennd3, Dffa,
Dhrs1, Dnai3, Dnajb7, Dnajc25, Dnmt3b, Drc10, Drc2, Dtna, Dtnbp1, Ebf2, Edil3, Eif4a3, Elf4, Endog, Espl1, Etnk2, Exoc5, Exog, F7, Faim, Fgf20, Fut4, Gabra6, Gal, Gatad1,
Gfra3, Gga2, Gja8, Gns, Gpr171, Gpr62, Gpr75, Gpsm3, Gpx1, Gsto1, Gyg1, H1f8, Hadha, Haus1, Hlx, Hnf1b, Hoxa2, Hoxa3, Hoxb4, Hoxc6, Hs1bp3, Hsf2, Hspb1, Idh1, Ido1,
Idua, Ift46, Ift54, Il20ra, Impdh1, Ints8, Irak4, Itfg2, Itgb1, Itpr3, Izumo1r, Kank1, Kcna5, Kcnj14, Kcnj8, Kctd10, Kif3a, Klc4, Krt32, Layn, Leprot, Lfng, Lgals1, Lims2, Lmf1,
Lmo2, LOC101928991, LOC101929469, Lrp2, Lrrc14, Lrsam1, Lsm14b, Map2k2, Map4k5, Mapk3, Mark4, Mcam, Mdc1, Med18, Med4, Med8, Mgat4a, Mlana, Mmaa, Mmp27, Mmut, Morc3, Mpp4, Mpz, Mrpl19,
Msn, Msto1, Mtbp, Mtor, Mvd, Myb, Myom2, Nanos3, Ncoa4, Nfatc2ip, Nhs, Nox3, Nsdhl, Nucb1, Oat, Odad2, Ostc, Oxa1l, Pag1, Parn, Pdcl, Pdgfd, Pgd, Pgm1, Phox2b,
Pirt, Pknox1, Plin2, Pnpla7, Poglut1, Ppil1, Ppil6, Ppip5k2, Prdm14, Prdx6, Prune2, Psma6, Ptafr, Ptf1a, Pgf, Ptgs1, Ptpn18, Ptprt, Rbm3, Rere, Rfc3, Rhag, Rnf20, Rpap1, Rufy4,
Runx1, S100a10, Sack1e, Scnn1g, Scrib, Sec24a, Sec61g, Sema3d, SERPINA3, Sgcz, Sgo2a, Sgpp1, Skp2, Slc10a4, Slc18a3, Slc22a13, Slc25a17, Slc5a1, Slc5a7, Slc6a15, Slc72a1, SLCO6A1, Snrnp35, Snx22, Snx32,
Snx6, Spcs2, Spen, Sprr1a, Stat3, Stk32a, Stk38l, Susd2, Sync, TAS2R4, Tbl1x, Tbx6, Tdrd7, Tgif2lx1, Tmem43, Tmem87b, Tns2, Trappc5, Trim16, Troap, TTC30A, Ttll6, Txnrd3, Tyr, Ubfd1,
Ubr4, Ubxn10, Ubxn7, Uck1, Unc93a, Usp5, Usp54, Utp15, Uts2, Vdr, Vit, Vsig10l, Vsx2, Wif1, Wnt7a, Xcl1, Ywhaz, Zc3h6, Zfp516, Zfp786, Zfx, ZNF438, ZNF648, ZNF773, ZNF91,
Znrd2

Down-regulated or lower (300):
Pop1, Zfp90, Dclk1, Cd69, Aadat, Fga, Tmem168, Wdr37, Or52j3, Med9, Mpg, Nags, Fcamr, Mmp13, Snx30, Hexd, Cort, Anxa13, Lpxn, Zc4h2, C16ORF70, C19ORF70, Fam32a, Cirbp, Scly,
Mpl, Tex13a, Dcakd, Trim60, Tert, Rce1, Gp9, Tph1, Gapvd1, Pwwp2b, Cxxc1, Clip1, Lipn, B9d1, Coro1a, Tmem120a, Lmbr1, Zfp28, Dhrs7b, C1ORF194, Ing2, Emcn, Rbm12, Zfp518b, Adra2c,
Isl2, Spaca1, Or2c1, Crip3, Rnft1, Ptges2, ZNF644, Otos, Mprip, Rapgef3, Zswim1, Plcl2, Togaram2, Tmem71, Tktl2, C17ORF85, Grxcr1, F3, Zfp473, Bloc1s3, Chd1l, Atp2c1, Cpn1, Ube2h, Eri2,
Cr2, Ovgp1, Olfml3, Eif3m, Tmem164, Smpd2, Senp1, Ptprn2, Csta1, C9ORF135, Haao, Cbx2, Kif17, Ccl1, C17ORF67, Arg1, Kcnk5, Zfp36, Polr1g, Lyg2, Osbpl1a, Cenpm, C11ORF88, Sectm1b, Dnajb11,
Zfp287, Fbxo43, Ankdd1b, Gga1, Cars1, Poglut2, Gal3st1, Ftsj1, Lyrm2, Calml4, Cd86, Ip6k3, Mccc2, Pgk2, Flcn, Ints4, Myo15a, Mettl25b, Ube2i, Echdc1, Nrk, Sfxn2, Cltrn, Clrn1, C14ORF105,
Fam110a, Mmp10, Upb1, C1ORF54, Rpe, Fmo2, Tmc3, Hsf5, Tmprss11d, Ccdc110, Tsnaxip1, Lrrc3b, Ltv1, Ltb4r1, Fgb, Bpifb4, Trim55, Sh3bp2, Mbl2, Obscn, Med27, Trim6, Tbc1d16, Zfp46, Kbtbd4,
Cwc27, Pon2, Dnase1l3, Isca1, Eif4e, Apof, Nono, Lilrb4a, Nudc, Ramac, Bbs9, Trit1, Nlrp6, Tdrd5, Slc25a41, Procr, Isg20, Ces5a, Fam20b, Sds, Tfeb, Sh3d19, Gcnt1, Bnip2, Nup37,
Il9r, Pex3, Ccdc148, Elmod2, Hsd17b1, Cog2, Uhrf1, G6pc1, Kcnk4, Fcrla, Nadsyn1, Ninl, Hoxb1, Bhlhe23, Rbm28, Or4q3, Gramd1a, Matn4, Acss1, Hey2, Bet1l, Muc20, Calhm2, Fbxl8, B9d2,
Rnase11, Lpin3, C1rl, ZNF169, Tdrd1, Cpxm2, Mis18bp1, Ss18l2, Zfp692, Ikbip, ZNF275, C10ORF32, Ttn, Mboat2, Trpm6, Mmadhc, Med13l, C17ORF58, Or10v1, Npl, HLA-A, Epha5, Fancb, C1ORF177, Siglecl1,
Dnmt3l, Cav3, Setx, Hltf, Ccdc68, Ctsf, Igsf6, Etv1, Rnf180, Mad2l1bp, Gulp1, Gucy2f, Mis12, Zfand6, Gatd1, Serpina6, Cd5l, Cd7, Cdc6, Apip, Cgrrf1, Dnajc5b, Ggct, Cd3d, Sirt7,
B3gnt3, Atf7ip2, Chaf1a, Aebp2, Large2, Gli1, Nme6, Aasdh, Or1n2, Mrps16, Agxt, Fam167b, Dennd1c, Mmp12, Rilpl2, Jph2, Trim45, Bhlha15, Lpo, AIM1, Gin1, Slc17a2, Glb1l2, Il18, Nxt1,
Or5a1, Gast, Mrpl30, Bmp15, Mdfi, LOC100506944, Kif3b, Vwde, Cd63, Sult1b1, Acp2, Azgp1, Hmgcs2, Klhdc9, Grk4, Nhlh2, Ndufaf3, Plekhf1, Ca13, Fgg, Clcc1, Cnih4, Plscr1, Gpc2, Myl6b
